Organism: Homo sapiens
Source: Harmonizome dataset PFOCR Pathway Figure Associations 2024
Set type: pathway
Association: protein-pathway associations extracted from figures in published literature
Measurement: association by literature curation

Genes (7):
- BAD (BCL2 associated agonist of cell death)
- BCL2 (BCL2 apoptosis regulator)
- EGF (epidermal growth factor)
- EGFR (epidermal growth factor receptor)
- FOXO1 (forkhead box O1)
- HGF (hepatocyte growth factor)
- XIAP (X-linked inhibitor of apoptosis)

Set: PMC2983445__F3
Growth factor signaling pathways mediating survival in multipotential stromal cells (Pathway Figure Optical Character Recognition, )
Study: PMC2983445
Link: https://pfocr.wikipathways.org/figures/PMC2983445__F3.html
